GO0031098 stress activated protein kinase signaling cascade
Mus musculus, miEAA, miRWalk GO mature

microRNAs (6):
mmu-miR-133a-5p, mmu-miR-124-3p, mmu-miR-301b-3p, mmu-miR-181b-5p, mmu-miR-155-5p, mmu-miR-133a-3p
